Organism: Homo sapiens
Source: Harmonizome dataset GO Biological Process Annotations 2015
Set type: biological process

Genes (1441):
AAMDC AATF ABHD14B ABLIM1 ABLIM2 ABLIM3 ABRA ACVR1 ACVR1B ACVRL1 ADAR ADCYAP1 ADIRF ADM2 ADRB2 AFAP1L2 AFF1 AGO1 AGO2 AGRN AGT AGTR2 AHI1 AHR AHRR
AICDA AIRE AKIRIN2 AKNA AKT1 ALDH1A2 ALOX12 ALOX12B ALX1 ALX4 ALYREF AMH ANK2 ANK3 ANKAR ANKRD1 ANKRD49 APBB1 APOBEC1 APP AR ARF4 ARHGEF11 ARHGEF2 ARID1A
ARID1B ARID3A ARID3B ARID3C ARID4A ARID4B ARID5A ARMCX3 ARNT ARNT2 ARRB1 ASCL1 ASF1A ASH1L ASH2L ASXL1 ASXL2 ATAD2 ATAD2B ATF1 ATF2 ATF3 ATF4 ATF5 ATF6
ATF6B ATF7IP ATMIN ATOH1 ATRX ATXN1 ATXN7 ATXN7L3 AVP AVPR2 AXIN1 BACH1 BAMBI BARHL1 BARHL2 BARX2 BAZ1B BCAS3 BCDIN3D BCL10 BCL11B BCL2L12 BCL3 BCL9 BCL9L
BCLAF1 BEX1 BHLHA15 BLM BLOC1S2 BMAL1 BMAL2 BMP10 BMP15 BMP2 BMP3 BMP4 BMP5 BMP6 BMP7 BMPR1A BOLL BPTF BRAF BRCA1 BRCA2 BRD4 BRD7 BRDT BRPF1
BSX BTG2 BTRC C1QBP C1QTNF1 CALCOCO1 CALR CAMK1 CAMK4 CAMKK2 CAMTA2 CAND1 CAND2 CAPN3 CAPRIN2 CARF CASK CAVIN4 CBFA2T2 CBFA2T3 CBFB CCDC62 CCL3 CCL5 CCN1
CCN2 CCNA2 CCNB1 CCNC CCNE1 CCNH CCNT1 CCNT2 CD28 CD34 CD38 CD3D CD40 CD44 CD46 CD80 CD86 CDC42 CDC73 CDH1 CDH13 CDH3 CDK1 CDK2 CDK4
CDK5RAP2 CDK5RAP3 CDK6 CDK7 CDK8 CDK9 CDKN1C CDKN2B CDON CDX1 CDX2 CDX4 CEBPA CEBPB CEBPD CEBPE CEBPG CEBPZ CELA1 CELF3 CELF4 CENPK CEP290 CGA CHD1
CHD6 CHD8 CHEK1 CHEK2 CHP2 CHUK CHURC1 CHURC1-FNTB CIITA CIRBP CITED1 CITED2 CITED4 CKAP2 CLOCK CNBP CNN2 CNOT1 CNOT7 CNTN1 COA3 COL1A1 COPS5 CPEB3 CREB1
CREB3 CREB3L1 CREB3L2 CREB3L3 CREB3L4 CREB5 CREBBP CREBL2 CREM CRH CRIPTO CRLF3 CRP CRTC1 CRTC2 CRTC3 CRX CSF1 CSF2 CSF3 CSRNP1 CSRNP2 CSRNP3 CSRP3 CTBP2
CTCF CTCFL CTDP1 CTNNB1 CTR9 CTSH CUX1 CUX2 CXCL10 CXXC1 CYP26B1 CYTL1 DAB2 DAB2IP DAZ1 DAZAP1 DAZL DBP DCAF6 DDIT3 DDN DDX17 DDX39B DDX3X DDX41
DDX5 DEAF1 DHX33 DHX36 DICER1 DLL1 DLL4 DLX2 DLX3 DLX5 DMRT1 DNAJC2 DND1 DNM2 DNMT1 DNMT3B DRD2 DRD3 DTNBP1 DVL1 DVL2 DVL3 DYRK1B E2F1 E2F3
E2F4 E2F5 E2F7 E2F8 EAF2 EAPP EBF1 EBF2 EBF3 EDF1 EDN1 EEF2 EGF EGFR EGR1 EGR2 EHF EIF2A EIF2AK3 EIF2B5 EIF4A3 EIF5A EIF5A2 EIF5AL1 ELAVL1
ELF1 ELF2 ELF3 ELF4 ELF5 ELK1 ELK3 ELL ELL3 ELOA ELOB ELOC EN1 EN2 ENG ENY2 EOMES EP300 EPAS1 EPC1 EPCAM EPHX2 EPO ERBB2 ERBB4
ERCC2 ERCC3 ERCC6 ERN1 ERP29 ESR1 ESRRA ESRRB ESRRG ETS1 ETS2 ETV1 ETV2 ETV4 ETV5 ETV6 EVX1 EYA1 EZR F2R F2RL1 FADD FAM170A FBXW11 FEV
FEZF1 FEZF2 FGF1 FGF10 FGF2 FGF23 FGF4 FGF8 FGF9 FGFR2 FGFR4 FHL2 FHL5 FHOD1 FLCN FLI1 FOS FOSL1 FOXA1 FOXA2 FOXA3 FOXC1 FOXC2 FOXD1 FOXD3
FOXE1 FOXF1 FOXF2 FOXH1 FOXI1 FOXJ1 FOXJ2 FOXK1 FOXK2 FOXL2 FOXM1 FOXN4 FOXO1 FOXO3 FOXO4 FOXP3 FSHB FSTL3 FUBP1 FUBP3 FZD1 FZD2 FZD4 FZD5 FZD7
FZD8 GABPA GABPB1 GABPB2 GAL GALR1 GALR2 GALR3 GAS6 GATA1 GATA2 GATA3 GATA4 GATA5 GATA6 GCG GCM1 GDF2 GDF6 GDF7 GDNF GJA1 GLI1 GLI2 GLI3
GLIS1 GLIS2 GLIS3 GLMP GNL3 GPBP1 GPBP1L1 GPER1 GREM1 GRHL1 GRHL2 GRHL3 GRIN1 GRIP1 GSK3A GSK3B GSN GSX1 GTF2A2 GTF2F1 GTF2F2 GTF2H1 GTF2H3 GTF2H4 GUF1
H2AZ1 HAND1 HAND2 HAS3 HAX1 HCFC1 HDAC1 HDAC2 HDAC3 HDAC4 HDAC5 HDGFL1 HEATR1 HELT HELZ2 HES1 HES3 HES5 HEXB HEY1 HEY2 HEYL HGF HGS HHEX
HIF1A HINFP HIPK2 HIVEP3 HJV HMBOX1 HMGA1 HMGA2 HMGB1 HMGB2 HMGN1 HMGN5 HMX2 HNF1A HNF1B HNF4A HNF4G HNRNPAB HNRNPD HNRNPK HNRNPLL HOXA1 HOXA10 HOXA11 HOXA13
HOXA2 HOXA5 HOXA7 HOXB1 HOXB4 HOXB5 HOXB9 HOXC11 HOXC13 HOXD10 HOXD13 HOXD3 HOXD8 HOXD9 HPN HRAS HSF1 HSF2 HSF4 HSPA5 HSPA8 HYAL2 ICE1 ICE2 ID2
ID4 IFI16 IFNB1 IFNG IFNL1 IFT74 IGBP1 IGF1 IGF2 IHH IKBKB IKBKG IKZF1 IKZF2 IKZF4 IL10 IL11 IL17A IL17F IL18 IL1A IL1B IL2 IL23A IL25
IL26 IL31RA IL33 IL4 IL5 IL6 IL7R ILF2 ILF3 ILK IMP3 ING1 ING2 ING5 INHBA INO80 INPP5K INSIG1 INSIG2 IQGAP3 IRAK1 IRF1 IRF2 IRF2BPL IRF4
IRF5 IRF6 IRF7 IRF8 ISL1 ITGA2 ITGA3 ITGA6 ITGA8 ITGB1BP1 ITGB8 JADE1 JAG1 JAK2 JAK3 JUN JUNB JUND JUP KAT2A KAT2B KAT5 KAT6A KAT6B KAT8
KDM1A KDM3A KDM5A KDM6B KDM7A KDM8 KHDRBS1 KIT KLF1 KLF12 KLF13 KLF15 KLF2 KLF4 KLF5 KLF6 KLF7 KMT2A KMT2B KMT2D KMT2E KPNA6 KRAS KRT17 LARP1
LARP4B LBH LCK LCN2 LDB1 LDB2 LEF1 LEO1 LGR4 LHX1 LHX2 LHX3 LHX5 LIF LILRB1 LIMS1 LIN28A LMNTD2 LMO1 LMO2 LMO4 LMX1B LPIN1 LPIN2 LPIN3
LRP5 LRP6 LRRC32 LUM LYL1 MACROH2A1 MAD2L2 MAF MAFA MAFB MAGED1 MAML1 MAML2 MAML3 MAMSTR MAP2K1 MAP2K3 MAP2K5 MAP3K2 MAPK1 MAPK14 MAPK3 MAPK7 MAPK8 MAPK9
MAPRE3 MAVS MAZ MBTPS2 MC1R MCF2L MCIDAS MDFIC MDK MDM2 MECOM MECP2 MED1 MED10 MED12 MED12L MED13 MED14 MED16 MED17 MED21 MED24 MED25 MED30 MED4
MED6 MEF2A MEF2C MEF2D MEIS1 MEIS2 MEIS3 MEN1 MEOX1 MEOX2 MESP1 MESP2 MET MICAL2 MITF MIXL1 MKX MLLT10 MLLT11 MLXIPL MMS19 MNAT1 MORF4L2 MOSPD1 MPV17L2
MRPL12 MRTFA MRTFB MSGN1 MSN MSTN MSX1 MT3 MTA2 MTF1 MTF2 MTOR MUC1 MUSK MYB MYBL1 MYBL2 MYC MYCN MYDGF MYF5 MYF6 MYLK2 MYO6 MYOCD
MYOD1 MYOG MYRF MYSM1 MZF1 NAA15 NAA16 NAMPT NANOG NAT14 NAT8 NAT8B NCBP1 NCBP2 NCK1 NCK2 NCOA1 NCOA2 NCOA3 NCOA4 NCOA6 NCOA7 NDP NEK4 NELFA
NELFB NELFCD NELFE NEUROD1 NEUROD2 NEUROD6 NEUROG1 NEUROG2 NEUROG3 NFAT5 NFATC1 NFATC2 NFATC2IP NFATC3 NFATC4 NFE2 NFE2L1 NFE2L2 NFIA NFIB NFIC NFIL3 NFIX NFKB1 NFKB2
NFKBIA NFYA NFYB NFYC NGF NHLH1 NHLH2 NIBAN1 NIF3L1 NIPBL NKX2-1 NKX2-2 NKX2-3 NKX2-5 NKX2-8 NKX3-1 NKX6-1 NLRC5 NOBOX NOD2 NODAL NOG NOL11 NOS1 NOS1AP
NOTCH1 NOTCH4 NPAS2 NPAS3 NPAS4 NPAT NPM1 NPNT NR0B2 NR1D1 NR1D2 NR1H2 NR1H3 NR1H4 NR1I2 NR1I3 NR2C2 NR2E1 NR2E3 NR2F1 NR2F2 NR3C1 NR4A1 NR4A2 NR4A3
NR5A1 NR5A2 NR6A1 NRF1 NRIP1 NRL NSD1 NSUN4 NTF3 NTRK2 NTRK3 NUCLEOLIN NUFIP1 NUP62 OBI1 OGT OLFM1 ONECUT1 ONECUT2 ONECUT3 OSM OSR1 OSR2 OTX1 OTX2
OVOL2 P2RX7 P2RY1 PABPC1 PADI2 PAF1 PAIP1 PARK7 PARP1 PASK PATZ1 PAX1 PAX2 PAX3 PAX5 PAX6 PAX7 PAX8 PAX9 PAXBP1 PAXIP1 PBX1 PBX2 PBX4 PCBD1
PCBD2 PCID2 PDCD10 PDCD5 PDGFB PDX1 PELP1 PER1 PF4 PFN1 PGR PHB1 PHF2 PHF5A PHF8 PHIP PHOX2A PHOX2B PIAS1 PIAS2 PIAS3 PICALM PID1 PIK3CD PIK3R1
PIK3R2 PIM2 PINK1 PIP PITX1 PITX2 PITX3 PIWIL2 PKD1 PKD2 PKNOX1 PLA2G1B PLAC8 PLAG1 PLAGL1 PLAGL2 PLCB1 PLP1 PLSCR1 POLDIP3 POLR2A POLR2B POLR2C POLR2D POLR2E
POLR2F POLR2G POLR2H POLR2I POLR2J POLR2K POLR2L POMC POU1F1 POU2F1 POU2F2 POU2F3 POU3F1 POU3F2 POU3F3 POU4F1 POU4F2 POU4F3 POU5F1 PPARA PPARD PPARG PPARGC1A PPARGC1B PPM1A
PPM1F PPP1R12A PPP1R15A PPP3CA PPP3CB PPP3R1 PPRC1 PRDM1 PRDM16 PRDM9 PRKAA1 PRKAB1 PRKAG1 PRKD1 PRKD2 PRKDC PRKN PRMT2 PROP1 PROX1 PRPF19 PRPF6 PRR16 PSEN1 PSMC5
PSMD9 PSRC1 PTF1A PTGES2 PTH PTK2B PUS1 PYGO1 PYM1 QKI RAB27A RAI1 RAMP2 RAN RARA RARB RARG RASL11A RAX RB1 RBL1 RBM15 RBM20 RBM22 RBM3
RBM4B RBMS3 RBMX RBMXL1 RBPJ RBPJL RDX REL RELA RELB REST RET RFC1 RFX3 RFX4 RFX6 RFXANK RFXAP RGCC RGMB RHOG RHOQ RIGI RIMS1 RIMS2
RIPK1 RIPK2 RLF RLN2 RNASEL RNF10 RNF111 RNF14 RNF187 RNF20 RNF207 RNF4 RNF6 ROR2 RORA RORC RPRD1B RPS27A RPS27L RPS4X RPS6KA1 RPS6KA2 RPS6KA3 RPS6KA4 RPS6KA5
RPS6KB1 RPS6KB2 RPS9 RPTOR RREB1 RRN3 RSF1 RTF1 RTRAF RUNX1 RUNX2 RUVBL2 RXRA RXRB RXRG S1PR1 SAFB SALL1 SALL4 SAMD4A SATB2 SBNO2 SCAP SCX SEC14L2
SEC16B SENP1 SENP2 SERP1 SERPINB9 SERPINE1 SERPINF2 SERTAD1 SERTAD2 SERTAD3 SETD3 SETSIP SETX SF3B4 SFRP1 SFRP2 SFRP4 SGMS1 SHH SHOX2 SIN3A SIRT1 SIRT2 SIRT7 SIX1
SIX2 SIX3 SIX4 SIX6 SKAP1 SKI SKIC8 SLC11A1 SLC26A9 SLC30A9 SLC39A5 SLC40A1 SLC50A1 SLC6A4 SLC9A1 SMAD1 SMAD2 SMAD3 SMAD4 SMAD5 SMAD7 SMAD9 SMARCA1 SMARCA2 SMARCA4
SMARCAD1 SMARCB1 SMARCC1 SMARCC2 SMARCD1 SMARCD3 SMO SMYD3 SNAI1 SNF8 SNRNP70 SNW1 SOHLH1 SOST SOX10 SOX11 SOX12 SOX15 SOX17 SOX18 SOX2 SOX4 SOX5 SOX6 SOX7
SOX8 SOX9 SP1 SP100 SP3 SP7 SPAG8 SPDEF SPEN SPI1 SPIC SPRY2 SQSTM1 SRC SREBF1 SREBF2 SRF SRPK2 SRY SS18 SS18L1 SSBP3 SSRP1 STAR STAT1
STAT3 STAT4 STAT5A STAT5B STAT6 STING1 STK16 SUB1 SUPT16H SUPT3H SUPT4H1 SUPT5H SUPT6H TADA3 TAF1 TAF11 TAF15 TAF1L TAF2 TAF4 TAF7 TAF8 TAF9 TAL1 TARDBP
TASP1 TBK1 TBL1X TBL1XR1 TBP TBR1 TBX1 TBX19 TBX20 TBX21 TBX3 TBX5 TBX6 TBXT TCEA1 TCEA2 TCF12 TCF21 TCF3 TCF4 TCF7L1 TCF7L2 TEAD2 TEAD3 TEF
TERF2 TERT TESC TET1 TET2 TET3 TFAM TFAP2A TFAP2B TFAP2C TFAP2D TFAP2E TFAP4 TFB2M TFDP1 TFDP2 TFE3 TFEB TGFB1 TGFB1I1 TGFB2 TGFB3 TGFBR1 THBS1 THOC1
THOC5 THRA THRAP3 THRB TLE1 TLR2 TLR3 TLR4 TLR9 TLX1 TNC TNF TNFRSF1A TNFSF11 TNFSF8 TNIP1 TNIP2 TNKS TNNI2 TNRC6B TNRC6C TOB1 TOP2A TOPORS TOX3
TP53 TP53BP1 TP53INP1 TP53INP2 TP63 TP73 TRA2B TRAF6 TRERF1 TRIAP1 TRIM16 TRIM24 TRIM28 TRIP4 TSC2 TTC5 TWIST1 TXK U2AF2 UBA52 UBB UBC UBE3A UBTF UCN
UHMK1 UHRF1 UPF3A UPF3B UQCC1 UQCC2 USF1 USF2 USP16 USP21 USP22 UTF1 UTP15 VDR VEGFA VGLL2 VHL VIM VSX2 WAC WBP2 WDR5 WHRN WNT1 WNT10A
WNT10B WNT11 WNT16 WNT2 WNT3 WNT3A WNT4 WNT5A WNT6 WNT7A WNT7B WNT8B WT1 WWOX WWTR1 XBP1 XRCC6 YAF2 YAP1 YBX1 YBX3 YEATS4 YWHAH YY1 ZBED3
ZBTB16 ZBTB17 ZBTB38 ZC3H12A ZC3H8 ZEB1 ZEB2 ZFAT ZFP36 ZFP64 ZFP90 ZFPM1 ZFPM2 ZIC1 ZIC2 ZIC3 ZKSCAN3 ZMIZ1 ZMIZ2 ZNF148 ZNF268 ZNF281 ZNF287 ZNF292 ZNF326
ZNF384 ZNF398 ZNF423 ZNF462 ZNF496 ZNF516 ZNF580 ZNF639 ZNF711 ZNF746 ZNF750 ZP3 ZPR1 ZSCAN21 ZXDA ZXDC

Gene set: positive regulation of gene expression
Any process that increases the frequency, rate or extent of gene expression. Gene expression is the process in which a gene's coding sequence is converted into a mature gene product or products (proteins or RNA). This includes the production of an RNA transcript as well as any processing to produce a mature RNA product or an mRNA (for protein-coding genes) and the translation of that mRNA into protein. Some protein processing events may be included when they are required to form an active form of a product from an inactive precursor form. (Gene Ontology, GO_0010628)
Link: http://amigo.geneontology.org/amigo/term/GO:0010628
